Gene list: KDM5B-22020125
Species: Mus musculus
Database: Enrichr library ESCAPE
Study: PMID:22020125
Set type: gene sets from embryonic stem cell studies: binding targets, perturbation responses, interactions and screen hits
Resource: http://www.maayanlab.net/ESCAPE/

Up-regulated or higher (61):
Gabra3, Capsl, Unc5b, Ghr, Slc16a2, Gbp2b, Chst15, Fermt1, Colec12, Nrg1, Adgrl2, Ccno, Id3, Id1, Slc40a1, Pkia, Spink1, Sema6a, Plpp2, Igfbp3, Lpar6, Mmp25, Cyp2b23, Prtg, Perp,
Fndc3c1, Nudt11, Cbr3, Lef1, Ca4, Kdm5b, Neurod1, Cyyr1, Rsph4a, Eef1akmt1, Cdh9, Sema3c, Sall2, Ar, St6gal2, Has2, Ca3, Dnmt3b, Rragd, Fign, Ccn2, Kcnj3, Gbp2, T, Hs6st2,
Nefl, Cntfr, Efnb2, Gria3, Irgm1, Lpar4, Efhd1, Bcl11a, Ccn1, Ca2, Rnf128

Down-regulated or lower (28):
- 4933427D06Rik (RIKEN cDNA 4933427D06 gene)
- Acsf2 (acyl-CoA synthetase family member 2)
- Apod (apolipoprotein D)
- Arl14epl (ADP-ribosylation factor-like 14 effector protein-like)
- Cacna1h (calcium channel, voltage-dependent, T type, alpha 1H subunit)
- Calb2 (calbindin 2)
- Cd68 (CD68 antigen)
- Cfp (complement factor properdin)
- Crtac1 (cartilage acidic protein 1)
- Gjb4 (gap junction protein, beta 4)
- Glod5 (glyoxalase domain containing 5)
- Grin1 (glutamate receptor, ionotropic, NMDA1 (zeta 1))
- Klk1 (kallikrein 1)
- NA
- Nol4l (nucleolar protein 4-like)
- Pcsk1n (proprotein convertase subtilisin/kexin type 1 inhibitor)
- Pgc (progastricsin (pepsinogen C))
- Pianp (PILR alpha associated neural protein)
- Plod1 (procollagen-lysine, 2-oxoglutarate 5-dioxygenase 1)
- Plxdc1 (plexin domain containing 1)
- Pstpip2 (proline-serine-threonine phosphatase-interacting protein 2)
- Rpl10l (ribosomal protein L10-like)
- Scd1 (stearoyl-Coenzyme A desaturase 1)
- SI
- Slc13a5 (solute carrier family 13 (sodium-dependent citrate transporter), member 5)
- Slfn9 (schlafen 9)
- Stac2 (SH3 and cysteine rich domain 2)
- Xaf1 (XIAP associated factor 1)
